Organism: Rattus norvegicus
Source: MSigDB C2, Enrichment Map gene sets
Note: members projected from human orthologs

Genes (11):
Ahsp, Alad, Alas2, Cpox, Fech, Gata1, Hba-a2, Hbb-bs, Hmbs, Urod, Uros

Pathway: BIOCARTA_AHSP_PATHWAY
